GO term: 1,4-alpha-glucan branching enzyme activity
Species: Arabidopsis thaliana
Database: Gene Ontology annotations
Description: Catalysis of the transfer of a segment of a (1->4)-alpha-D-glucan chain to a primary hydroxyl group in a similar glucan chain.
Identifier: GO:0003844
Synonyms: 1,4-alpha-D-glucan:1,4-alpha-D-glucan 6-alpha-D-(1,4-alpha-D-glucano)-transferase activity; 1,4-glucan-6-(1,4-glucano)-transferase activity
Parent terms: is a hexosyltransferase activity
Aspect: molecular function
Evidence codes: IBA biological aspect of ancestor; IDA direct assay; IEA electronic annotation; ISS sequence or structural similarity

Genes annotated directly (3):
- EMB2729 (Alpha amylase family protein): enables, IEA; IBA
- SBE2.1 (starch branching enzyme 2.1): enables, IDA PMID:17028209; IDA PMID:41872179; IEA; IBA; 1 more
- SBE2.2 (starch branching enzyme 2.2): enables, IDA PMID:17028209; IEA; IBA; ISS PMID:8616246
